CECR7
Homo sapiens, miEAA, NPInter mature

microRNAs (9):
hsa-miR-1207-3p, hsa-miR-106a-3p, hsa-miR-940, hsa-miR-149-3p, hsa-miR-324-3p, hsa-miR-3184-3p, hsa-miR-423-5p, hsa-miR-136-3p, hsa-miR-145-3p
